Organism: Homo sapiens
Source: SignatureDB (Staudt laboratory)

Genes (6):
AZU1, CLC, ELANE, MPO, RNASE2, RNASE3

Set: MYELOID PROGENITOR NODE3051
